ER retention sequence binding (GO:0046923)
Mus musculus, miEAA, GO Annotations indirect mature

microRNAs (12):
mmu-miR-449c-5p, mmu-miR-34b-5p, mmu-miR-34c-5p, mmu-miR-17-5p, mmu-miR-26a-5p, mmu-miR-743a-3p, mmu-miR-449b, mmu-miR-34a-5p, mmu-miR-743b-3p, mmu-miR-449a-5p, mmu-miR-362-5p, mmu-miR-3069-5p
